Set: Ethylmalonic encephalopathy ORPHA:51188
Species: Homo sapiens
Database: Enrichr library Orphanet Augmented 2021
Set type: genes associated with a disease
Resource: http://www.orphadata.org/

Genes (101):
- RABGGTA (Rab geranylgeranyltransferase subunit alpha)
- ITPA (inosine triphosphatase)
- GNG5 (G protein subunit gamma 5)
- OVCA2 (OVCA2 serine hydrolase domain containing)
- PRR13 (proline rich 13)
- PPP1CA (protein phosphatase 1 catalytic subunit alpha)
- NSMCE1 (NSE1 component of SMC5/6 complex)
- ZDHHC12 (zDHHC palmitoyltransferase 12)
- MYDGF (myeloid derived growth factor)
- GMPPA (GDP-mannose pyrophosphorylase A)
- ATP6V0E1 (ATPase H+ transporting V0 subunit e1)
- MVB12A (multivesicular body subunit 12A)
- WDR83OS (WD repeat domain 83 opposite strand)
- RELB (RELB proto-oncogene, NF-kB subunit)
- POLD4 (DNA polymerase delta 4, accessory subunit)
- LMAN2 (lectin, mannose binding 2)
- NUDT22 (nudix hydrolase 22)
- DHRS4L2 (dehydrogenase/reductase 4 like 2)
- JOSD2 (Josephin domain containing 2)
- MAP2K3 (mitogen-activated protein kinase kinase 3)
- TMEM219 (transmembrane protein 219)
- ORMDL2 (ORMDL sphingolipid biosynthesis regulator 2)
- SQOR (sulfide quinone oxidoreductase)
- NOP10 (NOP10 ribonucleoprotein)
- SH3BGRL3 (SH3 domain binding glutamate rich protein like 3)
- SF3B5 (splicing factor 3b subunit 5)
- TNIP2 (TNFAIP3 interacting protein 2)
- SCAMP2 (secretory carrier membrane protein 2)
- CYB561D2 (cytochrome b561 family member D2)
- ELOVL1 (ELOVL fatty acid elongase 1)
- PSMB10 (proteasome 20S subunit beta 10)
- AP2S1 (adaptor related protein complex 2 subunit sigma 1)
- TWF2 (twinfilin actin binding protein 2)
- LYPLA2 (lysophospholipase 2)
- RRAS (RAS related)
- MPG (N-methylpurine DNA glycosylase)
- LAMTOR2 (late endosomal/lysosomal adaptor, MAPK and MTOR activator 2)
- PLP2 (proteolipid protein 2)
- AUP1 (AUP1 lipid droplet regulating VLDL assembly factor)
- PSME1 (proteasome activator subunit 1)
- BRMS1 (BRMS1 transcriptional repressor and anoikis regulator)
- DNPEP (aspartyl aminopeptidase)
- PFN1 (profilin 1)
- HIGD2A (HIG1 hypoxia inducible domain family member 2A)
- CLIC1 (CLIC family member 1)
- SDF2L1 (stromal cell derived factor 2 like 1)
- SLC35C1 (solute carrier family 35 member C1)
- PSME2 (proteasome activator subunit 2)
- FAM174C (family with sequence similarity 174 member C)
- SSR4 (signal sequence receptor subunit 4)
- RHOG (ras homolog family member G)
- GFUS (GDP-L-fucose synthase)
- RFXANK (regulatory factor X associated ankyrin containing protein)
- GRN (granulin precursor)
- SNX17 (sorting nexin 17)
- APRT (adenine phosphoribosyltransferase)
- TEN1 (TEN1 subunit of CST complex)
- ASL (argininosuccinate lyase)
- SHKBP1 (SH3KBP1 binding protein 1)
- PPP4C (protein phosphatase 4 catalytic subunit)
- IKBKE (inhibitor of nuclear factor kappa B kinase subunit epsilon)
- PGLS (6-phosphogluconolactonase)
- SLC10A3 (solute carrier family 10 member 3)
- CISD3 (CDGSH iron sulfur domain 3)
- RNF181 (ring finger protein 181)
- AGPAT2 (1-acylglycerol-3-phosphate O-acyltransferase 2)
- RPP25L (ribonuclease P/MRP subunit p25 like)
- SSNA1 (SS nuclear autoantigen 1)
- TSPO (translocator protein)
- CDK2AP2 (cyclin dependent kinase 2 associated protein 2)
- RAB5IF (RAB5 interacting factor)
- MLX (MAX dimerization protein MLX)
- COPE (coat protein complex I subunit epsilon)
- ARPC1B (actin related protein 2/3 complex subunit 1B)
- EIF6 (eukaryotic translation initiation factor 6)
- ZNF524 (zinc finger protein 524)
- MRPL54 (mitochondrial ribosomal protein L54)
- CIB1 (calcium and integrin binding 1)
- EDEM2 (ER degradation enhancing alpha-mannosidase like protein 2)
- ABHD14B (abhydrolase domain containing 14B)
- CSTB (cystatin B)
- PLIN3 (perilipin 3)
- GPR108 (G protein-coupled receptor 108)
- SEC61B (SEC61 translocon subunit beta)
- BAK1 (BCL2 antagonist/killer 1)
- MIEN1 (migration and invasion enhancer 1)
- STX10 (syntaxin 10)
- UXT (ubiquitously expressed prefoldin like chaperone)
- TRADD (TNFRSF1A associated via death domain)
- SLC61A1 (solute carrier family 61 member 1)
- DPM3 (dolichyl-phosphate mannosyltransferase subunit 3, regulatory)
- SCO2 (synthesis of cytochrome C oxidase 2)
- PSMB3 (proteasome 20S subunit beta 3)
- ETHE1 (ETHE1 persulfide dioxygenase)
- TMEM208 (transmembrane protein 208)
- TMEM179B (transmembrane protein 179B)
- YIF1A (Yip1 interacting factor homolog A, membrane trafficking protein)
- DHRS4 (dehydrogenase/reductase 4)
- TEX264 (testis expressed 264, ER-phagy receptor)
- MYL12B (myosin light chain 12B)
- CIAO2B (cytosolic iron-sulfur assembly component 2B)
